resistance to chemicals: decreased (warfarin)
Saccharomyces cerevisiae S288C, Saccharomyces Genome Database phenotype annotations

Parent terms: is a resistance to chemicals: decreased

Genes whose perturbation gives this phenotype (15):
- TFB1 (TFIIH/NER complex subunit TFB1): null, heterozygous diploid, systematic mutation set PMID:14718172
- OST3 (dolichyl-diphosphooligosaccharide--protein glycotransferase OST3): null, heterozygous diploid, systematic mutation set PMID:14718172
- YEN1 (crossover junction endodeoxyribonuclease): null, heterozygous diploid, systematic mutation set PMID:14718172
- POP1 (ribonuclease P/MRP protein subunit POP1): null, heterozygous diploid, systematic mutation set PMID:14718172
- BUL1 (ubiquitin-ubiquitin ligase BUL1): null, heterozygous diploid, systematic mutation set PMID:14718172
- YOL057W (dipeptidyl-peptidase III): null, heterozygous diploid, systematic mutation set PMID:14718172
- GSY2 (glycogen (starch) synthase GSY2): null, heterozygous diploid, systematic mutation set PMID:14718172
- LAG1 (sphingosine N-acyltransferase LAG1): null, heterozygous diploid, systematic mutation set PMID:14718172
- RIT1 (tRNA A64-2'-O-ribosylphosphate transferase): null, heterozygous diploid, systematic mutation set PMID:14718172
- NPP2 (nucleotide diphosphatase/phosphodiesterase NPP2): null, heterozygous diploid, systematic mutation set PMID:14718172
- AIM39 (Aim39p): null, heterozygous diploid, systematic mutation set PMID:14718172
- YOL050C: null, heterozygous diploid, systematic mutation set PMID:14718172
- SIL1 (Sil1p): null, heterozygous diploid, systematic mutation set PMID:14718172
- SPR28 (septin SPR28): null, heterozygous diploid, systematic mutation set PMID:14718172
- GIC2 (Gic2p): null, heterozygous diploid, systematic mutation set PMID:14718172
